Compound: SB203580
Species: Homo sapiens
Database: DGIdb

Targets (27):
- MAPK12 (mitogen-activated protein kinase 12): DTC
- MAPK13 (mitogen-activated protein kinase 13): DTC
- CYP1A2 (cytochrome P450 family 1 subfamily A member 2): DTC
- CYP3A4 (cytochrome P450 family 3 subfamily A member 4): DTC
- MAPK1 (mitogen-activated protein kinase 1): DTC
- HSD17B10 (hydroxysteroid 17-beta dehydrogenase 10): DTC
- YES1 (YES proto-oncogene 1, Src family tyrosine kinase): DTC
- FLT4 (fms related receptor tyrosine kinase 4): DTC
- SIK2 (salt inducible kinase 2): DTC
- CSNK1A1 (casein kinase 1 alpha 1): DTC
- SLK (STE20 like kinase): DTC
- MINK1 (misshapen like kinase 1): DTC
- CSNK1D (casein kinase 1 delta): DTC
- MAPKAPK2 (MAPK activated protein kinase 2): DTC
- MAPK9 (mitogen-activated protein kinase 9): DTC
- CYP2C9 (cytochrome P450 family 2 subfamily C member 9): DTC
- GSK3B (glycogen synthase kinase 3 beta): DTC
- MAPK8 (mitogen-activated protein kinase 8): DTC
- GAK (cyclin G associated kinase): inhibitor; GuideToPharmacology
- LCK (LCK proto-oncogene, Src family tyrosine kinase): DTC
- MAP4K4 (mitogen-activated protein kinase kinase kinase kinase 4): DTC
- MAPK10 (mitogen-activated protein kinase 10): DTC
- MAPK14 (mitogen-activated protein kinase 14): inhibitor; DTC, GuideToPharmacology
- FRK (fyn related Src family tyrosine kinase): DTC
- MAPK11 (mitogen-activated protein kinase 11): inhibitor; DTC, GuideToPharmacology
- PRKD2 (protein kinase D2): DTC
- CYP2C19 (cytochrome P450 family 2 subfamily C member 19): DTC
